Organism: Homo sapiens
Source: Harmonizome dataset HuGE Navigator Gene-Phenotype Associations
Set type: phenotype
Association: gene-phenotype associations by automated GWAS curation
Measurement: genetic association by text-mining

Genes (16):
TCF7L2, CFB, FLT1, VEGFA, CFH, HTRA1, VASH1, PON1, F5, ADORA2A, LRP5, IFNG, FZD4, ARMS2, C9, KDR

Gene set: Retinal Neovascularization
formation of new blood vessels originating from the retinal veins and extending along the inner (vitreal) surface of the retina (Mammalian Phenotype Ontology, MP_0008852)
